# PMC8167176-41598 2021 90676 MOESM9 ESM.xlsx-Up Pathway2Protein-Gene Name

Organism: Homo sapiens
Source: Enrichr library Rummagene signatures
Set type: gene sets mined from supplementary tables of open-access papers
Resource: https://rummagene.com/

Labelled up (33):
HSD17B4, RPL6, PEX10, EHHADH, HBD, IVD, CAT, RPL24, DHRS4L1, DHRS4L2, HSD11B2, SULT1A2, RPL13, RPS8, RPS16, FDFT1, EBP, PHYH, BCKDHB, SULT2A1, HBB, GSTO1, SULT1A4, SULT1A3, TMEM91,
DHRS4, SCN2A, CYP11A1, SULT1A1, RPL27, RPL4, CBR1, ECI1

Study: PMC8167176
